MAPK14 (human)
Homo sapiens, Enrichr library TRANSFAC and JASPAR PWMs

Set type: genes with a predicted binding motif of a transcription factor near the promoter
Resource: http://jaspar.genereg.net/html/DOWNLOAD/

Genes (1190):
MARCHF10 SELENOF SEPTIN4 AAAS AACS AARS1 ABCA13 ABHD10 ABHD13 ACLY ACTA2 ACTL7B ACVR1 ADAM7 ADARB2 ADGRF5 ADGRG2 ADGRV1 ADORA1 ADORA3 ADSS1 AFF2 AFF3 AGO1 AHCYL2
AHSG AIDA AIG1 AIM2 AIMP2 AIRIM AK1 AKNA AKR1C4 ALDH1L2 ALK ALOX5AP AMT AMY2A ANAPC13 ANK2 ANKK1 ANKMY1 ANKRD13B ANKRD13C ANKRD26 ANKRD28 ANKRD49 ANKRD55 ANKZF1
ANOS1 ANTXR1 AOPEP APC APEX1 APOA2 APOL6 APOLD1 APPBP2 AR ARF1 ARFGEF3 ARHGAP18 ARHGAP30 ARHGAP31 ARHGAP4 ARHGEF1 ARHGEF18 ARHGEF3 ARHGEF35 ARHGEF39 ARHGEF5 ARHGEF6 ARHGEF7 ARL13A
ARSJ ASAP2 ASB11 ASCL3 ASTN1 ATOX1 ATP1B2 ATP1B4 ATP6V1C2 ATP6V1G2 AURKB AVIL B3GALT2 BACE2 BAIAP2L2 BANP BARHL2 BBC3 BBS7 BCL2L15 BCL6 BICDL2 BLOC1S2 BMP2K BNIP1
BPIFB1 BPNT2 BRAP BRME1 BSCL2 BTNL8 C10orf88 C11orf21 C18orf32 C1orf198 C1orf216 C1orf53 C1orf74 C1QTNF6 C1QTNF7 C2 C20orf96 C22orf23 C2orf69 C4orf36 C5 C5AR2 C5orf24 C5orf34 C6orf136
C6orf52 CAAP1 CAB39L CACNA1S CACNB3 CACNG3 CALHM4 CALML6 CAMK2B CAPN2 CAPRIN1 CARD19 CARD9 CARMIL2 CASTOR3P CAV2 CBFA2T2 CBFB CCDC102A CCDC136 CCDC172 CCDC63 CCDC86 CCL15 CCL17
CCL2 CCNB1IP1 CCND3 CCR1 CD248 CD302 CD320 CD36 CD53 CD58 CD59 CD72 CDC42SE1 CDC5L CDC73 CDCA8 CDH20 CDH26 CDH5 CDK5 CDK5RAP1 CDKN2B CDR1 CDY1 CDY1B
CDY2A CDY2B CELF1 CEND1 CENPN CEP112 CEP126 CEP128 CEP15 CEP78 CERT1 CFAP299 CFAP65 CFAP97 CFL2 CGRRF1 CHD3 CHD8 CHI3L1 CHIA CHRNA6 CHRNB4 CHST1 CHTF8 CIBAR2
CIITA CIMAP2 CLDN14 CLDN16 CLEC3A CLEC7A CLGN CLK4 CLNK CLPB CLVS1 CMC2 CMTM5 CNOT10 COBLL1 COL21A1 COL6A6 COPG1 COQ8B COQ9 CPD CPLX2 CPM CPNE1 CPNE4
CPQ CR1 CRADD CREB5 CREM CRH CRYAA CRYGC CSGALNACT1 CSN2 CSRP2 CST2 CTDSP2 CTSF CUL4A CUX2 CWC27 CXCL1 CXCL10 CXCL13 CXCL8 CYB561 CYB5R1 CYB5R3 CYB5R5
CYBC1 CYBRD1 CYP1A2 CYP2A13 CYP2A7 CYP4F11 CYP4F12 CYP8B1 CYRIB CYTH3 CYTIP DACH2 DARS2 DCAF12L1 DCD DCLRE1B DCT DCTN1 DDI1 DDRGK1 DDX21 DDX25 DDX50 DECR1 DEFB103A
DEFB103B DEFB119 DENND2B DEPDC5 DERL1 DGAT1 DGAT2L6 DGKK DICER1 DIPK2A DIRAS3 DLEU7 DLK2 DLX4 DMP1 DNAAF3 DNAAF8 DNAJB1 DNAJB7 DNAJC4 DNASE1 DOCK6 DORIP1 DPEP1 DPF3
DQX1 DRD1 DRD3 DRD5 DSC3 DUS4L DUSP19 DUSP28 DUSP6 E2F7 ECHDC1 ECSCR ECT2 EDC4 EEF1AKMT1 EEF1AKMT2 EEF1E1 EEF2K EFCAB3 EFHC1 EGFL6 EHD1 EHMT2 EID1 EIF2B4
EIF4E3 EIF4G3 ELANE ELF1 ELF5 ELK3 ELMOD2 ELOA2 EMC3 EME1 ENPEP EP400 EPHB6 EPHX1 EPM2AIP1 EPN2 EPS15 ERBB2 ERCC1 ERCC6L2 ERICH3 ERMP1 ESM1 ESR1 ESX1
ETFB ETV2 EVI5 EXOC6 F10 F13B FAH FAHD2A FAHD2B FAM117A FAM120A2P FAM149A FAM161A FAM163A FAM170A FAM184A FAM218A FAM24A FAM24B FASLG FBH1 FBXL5 FBXO17 FBXO38 FBXO8
FBXW5 FBXW7 FCGR2A FDXACB1 FGD2 FGD4 FGF12 FGF13 FHL1 FOXP2 FOXRED2 FRZB FSHB G0S2 G6PC1 GABPA GABRA1 GABRG3 GALK2 GALNT1 GALNT10 GANC GARIN1A GARIN5A GAS2
GASK1A GATA2 GCH1 GCLC GEMIN5 GFI1 GFM1 GFOD1 GIMAP1 GIMAP1-GIMAP5 GIPC3 GKN1 GLOD4 GLT8D1 GM2A GNB4 GNG3 GNL2 GNPDA1 GNRH1 GOSR1 GPKOW GPR143 GPR155 GPR171
GPRASP1 GPS1 GPX5 GRAMD1A GREM2 GRHL3 GRK2 GRM1 GRPEL2 GRWD1 GSTA1 GSTA2 GSTA5 GTF2H5 GTSF1L GUCA1A GUCA2B H2AZ1 HARS1 HAS2 HAT1 HAUS5 HBG1 HBG2 HEATR1
HELLS HELQ HENMT1 HEPACAM HEPHL1 HHIP HHLA2 HIBCH HIGD1A HIP1R HIPK1 HLA-DQA1 HMGCLL1 HNRNPUL1 HOXB3 HRH4 HS6ST2 HSD11B1 HSD17B11 HSDL2 HSP90AA1 HSP90B1 HSPA4L HSPB7 HTR2B
HYAL1 IAPP IBSP IFI44 IFIT1B IFIT2 IFNA17 IFNA4 IFNA7 IFNW1 IFT27 IFT57 IFT80 IGDCC3 IGDCC4 IGF1 IKBIP IL17C IL19 IL22RA2 IL3 IL36R INPP4B INPP5E INSIG2
INSL5 INSM2 IPCEF1 IRAG1 IRF4 IRF6 IRGQ ISY1 ISY1-RAB43 ITGA6 ITGB7 ITM2B ITPKC JADE1 JPH2 KAT6B KBTBD6 KCNG3 KCNH5 KCNJ4 KCNMB3 KCNQ2 KCNU1 KCNV1 KEL
KERA KHDC4 KIAA1217 KIF20A KIF21B KIFAP3 KIRREL2 KLHL36 KLK13 KLRK1 KNL1 KRI1 KRT222 KRT26 KRT38 KRT81 KRTAP10-10 KRTAP10-7 KRTAP10-8 KRTAP4-11 KRTAP4-8 L3MBTL1 LAD1 LAMC1 LAMP5
LAMTOR1 LAP3 LBR LCE1B LCE1C LDB1 LGALS13 LGALS14 LHX3 LHX8 LHX9 LIG4 LILRA2 LIMA1 LIMCH1 LINC02693 LINC02903 LINC02908 LINGO4 LIX1L LMF2 LMOD3 LNX1 LOC154872 LOC345643
LOC391322 LOC441617 LPAR5 LPCAT2 LPP LRG1 LRIG2 LRP1 LRP5 LRRC23 LRRC3 LRRFIP2 LRRTM1 LRRTM2 LRSAM1 LRTM1 LRTM3 LSM7 LTF LYG1 LYPD5 LYRM9 LYVE1 LZTS1 LZTS3
MAG MAGEA9 MAGEA9B MAMLD1 MAN2C1 MAPK10 MAPKAP1 MAPRE3 MARCO MARK2 MBD4 MBNL3 MBOAT1 MBOAT4 MCC MCM9 MDGA1 MED18 MED27 MED7 MEF2C MELTF METAP1 METTL2A METTL2B
MFSD6L MGP MICAL2 MIDEAS MINDY3 MITF MKS1 MLANA MLH3 MMAB MNDA MOCS1 MOV10L1 MPP7 MPZL3 MRGPRX1 MRNIP MRO MRPL22 MRPL24 MRPL38 MSANTD3 MSMB MSN MT1E
MT1M MTARC2 MTBP MTFR2 MTHFR MTMR1 MTMR9 MTREX MTRNR2L8 MTUS1 MTX3 MUC15 MUC7 MYCBP2 MYG1 MYLK MYO1E MYO9A MYOM2 NAA50 NAALADL1 NANP NAT10 NAXD NBEA
NCOR2 NCS1 NDFIP1 NDST2 NDUFAF5 NDUFB3 NDUFB8 NEBL NEK6 NEK7 NENF NF1 NFASC NFIX NID1 NINL NLGN3 NLN NLRP12 NLRP9 NME5 NOA1 NOL9 NOS1AP NOSTRIN
NPAP1 NPY1R NR1H2 NR2F2 NR3C1 NRIP2 NRL NRP2 NSF NTN5 NUB1 NUBPL NUP205 OOSP2 OPCML OPN4 OPRM1 OR2S2 OR52A4P OR52L1 OR7A5 ORM2 OSBPL7 OSBPL8 OSCP1
OSGIN1 OSMR OSTM1 OTOA OTUD7A P2RY6 PABIR3 PACC1 PADI3 PAN3 PATE3 PAX7 PAXX PCDHA9 PCK1 PCNA PCOLCE2 PDE4C PDE4D PDIA4 PDP2 PER2 PEX19 PFDN6 PGAP4
PGM1 PGM2 PHGDH PHOX2A PHYHIP PI3 PIGT PIK3R4 PIM3 PITPNB PITPNM1 PITX2 PKD1L1-AS1 PLA2G7 PLCE1 PLCG1 PLCL2 PLEKHG7 PLOD1 PLS3 PLSCR4 PMFBP1 PML PMP22 PMS1
PMVK PNPLA1 PNPLA6 PNPLA8 POFUT4 POLM POLR2A POLR3GL POM121 PPARG PPIC PPM1D PPM1E PPP1R12A PPP1R12B PPP1R1B PPP2CA PRB1 PRB2 PRB3 PRB4 PRDX6 PRELID3B PRIM2 PRKCQ
PRKD3 PRLR PROP1 PROX1 PRPF18 PRRC2C PRSS3 PRXL2B PSMA1 PSMA3 PSMD10 PTCH1 PTH2R PTHLH PTOV1 PUDP PUS3 PVALB PVR PXN PYGL R3HCC1 RAB11FIP3 RAB27A RAB37
RAB3IP RAD17 RAI14 RAMAC RAPGEF5 RARB RASAL2 RAX2 RBM11 RBM3 RBM39 RECK REEP4 REP15 REPS1 RETSAT REV3L RFT1 RGMA RGS16 RGS4 RGSL1 RIBC1 RINT1 RIPOR1
RND1 RND2 RNF103-CHMP3 RNF14 RNF43 RNLS RNPS1 ROCK2 RPL13A RPP25L RPS4X RRM1 RRP1 RRP7A RSPH1 RSPO4 RTCA RTL1 RTN1 RUNDC3B RUNX1T1 SAMD13 SAMD9L SAXO1 SAXO2
SCAND1 SCGB1D1 SCHIP1 SCIN SCN1A SCN2A SCN8A SCOC SDCBP2 SDF4 SDHAF2 SEC14L1 SEC23IP SEL1L2 SELE SELENOH SEM1 SEMA4A SERINC1 SERPINA12 SERPINB11 SERPINB6 SERTM1 SETDB2 SETMAR
SFRP4 SGO2 SH2D2A SH2D3C SH3TC2 SHOC1 SHOC2 SIAH2 SIGLEC5 SIGLEC8 SIRPD SLC11A2 SLC12A4 SLC14A1 SLC14A2 SLC16A6 SLC18A1 SLC18A2 SLC1A1 SLC1A5 SLC25A20 SLC25A24 SLC25A36 SLC26A3 SLC27A2
SLC28A1 SLC28A3 SLC30A8 SLC37A1 SLC41A3 SLC45A4 SLC46A3 SLC4A2 SLC52A3 SLC5A2 SLC67A1-AS SLC67A2 SLC6A13 SLC9A1 SLC9A3 SLC9A4 SLCO4A1 SMC5 SMIM29 SMIM43 SMIM8 SNAP91 SNHG28 SNRNP35 SNX15
SNX2 SOX14 SOX5 SP100 SPACA5B SPAG16 SPATA18 SPATA2 SPATA2L SPATA6L SPATA9 SPINK13 SPINK9 SPMIP8 SPNS3 SPOCD1 SPOCK3 SPON1 SPRR2G SRP9 SRRT SRY SSR1 SSX7 ST6GAL1
STAG3L1 STAG3L2 STAG3L3 STAG3L4 STC1 STK17B STK24 STMN4 STMP1 STOML1 STPG2 STUB1 SUOX SURF6 SUSD4 SYNCRIP SYNGR1 SYNPO2L SYT4 SYT8 SYT9 SYTL5 TAAR5 TACC2 TAF5L
TAF9 TANGO2 TAS1R1 TATDN1 TBC1D19 TBC1D3 TBC1D3F TBCC TBCE TBXAS1 TCAF2 TCEAL2 TCEAL6 TCF7L2 TCIM TCP11L2 TCTN3 TELO2 TEX13A TEX2 TFAP2A TGIF1 TGM3 THBD THEMIS
THNSL2 THSD7A TIFAB TIMELESS TIMM17A TIMP1 TIPARP TJAP1 TKTL1 TLN1 TLR10 TMCC3 TMED10 TMEM100 TMEM109 TMEM121 TMEM125 TMEM126B TMEM132B TMEM144 TMEM168 TMEM178A TMEM184B TMEM225 TMEM242
TMEM255B TMEM38B TMEM51 TMEM67 TMEM86A TMEM87A TMPRSS11BNL TMPRSS11E TMPRSS11F TMPRSS5 TMT1B TMTC1 TMTC3 TMX2 TNFRSF19 TNFSF10 TNFSF8 TNRC18 TNS3 TOM1L1 TOMM34 TPRKB TRAF3IP3 TRAM1L1 TRAPPC14
TRAT1 TRDN TRIM34 TRIM41 TRIM5 TRIM55 TRMT2B TRPC6 TSEN15 TSLIG2 TSN TSPAN12 TSPAN13 TSPYL5 TSSK2 TST TTBK1 TTC39B TTK TTYH2 TXNDC11 TXNDC8 TYR UBAP1 UBE3A
UBIAD1 UBLCP1 UBQLNL UBTD2 UEVLD UGT2A1 UGT2B10 UNC119B UQCC2 USO1 USP16 USP18 USP39 USP44 USP46 UTP23 UTP6 VARS2 VAT1 VAV1 VEGFC VGLL3 VHL VMA12 VMA21
VN1R2 VOPP1 VPS37C VSIG1 VSIR VSX2 VTCN1 WAPL WARS2 WDR75 WDR83 WFDC10A WFDC11 WFDC13 WRAP53 WRN XAGE2 YEATS2 YES1 YPEL5 YWHAH ZBED8 ZBTB1 ZBTB18 ZBTB20
ZBTB25 ZBTB35 ZBTB40 ZC4H2 ZDHHC12 ZDHHC13 ZDHHC15 ZDHHC22 ZDHHC5 ZHX2 ZIC3 ZIM3 ZMAT4 ZMYND11 ZNF20 ZNF234 ZNF263 ZNF280D ZNF320 ZNF385A ZNF385B ZNF398 ZNF415 ZNF433 ZNF443
ZNF470 ZNF485 ZNF491 ZNF558 ZNF593 ZNF611 ZNF708 ZNF716 ZNF726 ZNF750 ZNF75D ZNF799 ZNF804A ZNF821 ZSCAN12
